Organism: Homo sapiens
Source: Harmonizome dataset Roadmap Epigenomics Histone Modification Site Profiles
Set type: histone modification site profile
Association: gene-histone modification site profile associations by modification of histone near gene in cell or tissue
Measurement: histone DNA-binding by ChIP-seq

Genes (102):
PCDHB13, FSIP2, PCDHB9, TMED1, DRC7, EGFL6, OGT, GJB5, LOC90246, ARHGAP39, MIR489, ZNF223, SBF1P1, PRSS38, MCIDAS, SP8, ADAM6, SSTR1, MAB21L2, SNORA71D, SLC22A16, RPA2, OR10H4, MIR4268, KIR3DL3,
MIR668, RANBP17, LOC285692, LOC100506730, BTNL8, OR1F1, RACGAP1P1, GCSAML, SNORD115-24, NAPSB, CCDC166, PRR23C, KLHL35, LHX8, LOC401463, PCDHA6, TCL1A, MIR485, LEP, HLX, OR2AT4, MIR3185, CYP2C8, FBXO39, MIR4317,
MIR4255, PCDHA10, MIR4743, NR2E1, OR5B3, FOXA1, DEFA6, HOXD10, MPP1, SSUH2, H4C13, SCGB1D2, MIR378E, OR4E2, OR1C1, SIRPB1, TCF24, RAB37, GPR6, MIR9-2, LOC100500773, PCDHB10, ANXA2R, LOC285593, ARSH,
MIR105-2, SNORD115-48, PCDHB2, FRG2C, MIR3689D1, H3C6, SNORA70G, SNORA70C, MIR433, ROCK1P1, MIR525, NEUROD1, CD300LD-AS1, THSD7B, MIR548I2, MIR124-2, ZNF614, SNX16, MIR3689C, ADAD1, KRTAP2-2, MIR196A1, OR4M1, OR9A4, SNORD12,
LY9, ZPBP2

Gene list: H3K9me3_Stomach Smooth Muscle
